# nucleus (part 2 of 4)

Organism: Drosophila melanogaster
Source: Gene Ontology annotations
Aspect: cellular component
Further genes annotated only to more specific terms: 533
Evidence codes: EXP inferred from experiment; HDA high-throughput direct assay; IBA biological aspect of ancestor; IC inferred by curator; IDA direct assay; IEA electronic annotation; IGI genetic interaction; IMP mutant phenotype; IPI physical interaction; ISM sequence model; ISS sequence or structural similarity; NAS non-traceable author statement; TAS traceable author statement

A membrane-bounded organelle of eukaryotic cells in which chromosomes are housed and replicated. In most cells, the nucleus contains all of the cell's chromosomes except the organellar chromosomes, and is the site of RNA synthesis and processing. In some species, or in specialized cell types, RNA metabolism or DNA replication may be absent.

Genes annotated directly, continued:
- brm: is active in, IBA | located in, IDA PMID:12356740; IDA PMID:15060132; IEA
- Sox14: is active in, IBA | located in, IMP PMID:20803583; IEA
- scf: located in, IDA PMID:9774687
- Hcs: is active in, IDA PMID:17056793
- Lam: located in, IDA PMID:12902403; EXP PMID:21989239; EXP PMID:22393432; EXP PMID:2492999; 4 more
- sim: is active in, IBA | located in, IDA PMID:16439478; IDA PMID:18332128; IDA PMID:3345560; IEA
- ci: is active in, IBA | located in, IDA PMID:10529426; IDA PMID:10825151; IDA PMID:10862750; IDA PMID:11090136; 12 more
- ocm: is active in, IBA | located in, IDA PMID:23565249
- pasha (partner of drosha): located in, IDA PMID:19013069
- vig2: is active in, IBA | located in, IDA PMID:19584931
- pho: located in, IDA PMID:16618800; IEA
- Rrp1: is active in, IBA | located in, EXP PMID:1713691; EXP PMID:8918793; IEA
- Moca-cyp: is active in, IBA | located in, IDA PMID:12154086
- XNP (XNP): is active in, IBA | located in, IDA PMID:23408912; EXP PMID:28320872; IEA
- puf: is active in, IBA | located in, IDA PMID:24173801; IEA
- Acn: located in, IDA PMID:20504956
- da: located in, IDA PMID:10438607; IDA PMID:8217842; IEA
- grau: is active in, IBA | located in, IDA PMID:10683177; IEA
- N: located in, IDA PMID:12556495; IDA PMID:20482700; NAS PMID:21737682; IDA PMID:31142544; 2 more
- gcm2: is active in, IBA | located in, NAS PMID:11532931; IEA
- Rbfox1: is active in, IBA | located in, IDA PMID:20226779; IDA PMID:26876166; IDA PMID:26954550; IEA
- SF2: located in, IDA PMID:12134081; IDA PMID:8769651; IEA
- dj (don juan): located in, IDA PMID:9788872; IEA
- HUWE1: is active in, IBA | located in, IDA PMID:30261639; ISS; IEA
- Lrr47: located in, IDA PMID:9602138
- Fib: located in, EXP PMID:19229318; EXP PMID:22242017; IEA
- Sld5: located in, IDA PMID:16798881; IEA
- Nph: located in, IDA PMID:25228646; IEA
- Ing3 (Inhibitor of growth family, member 3): is active in, IBA | located in, IDA PMID:15528408; EXP PMID:32432549; IEA
- ovo: is active in, IBA | located in, IC PMID:10637336; EXP PMID:1712294; IDA PMID:20647469; EXP PMID:25344753; 5 more
- wda: located in, IDA PMID:16980620; EXP PMID:20008933; IDA PMID:21764853; EXP PMID:24493646; 1 more
- CG18467 (uncharacterized protein): is active in, IBA | located in, IDA PMID:41931626; ISS
- Fip1: located in, IDA PMID:18042462; IEA
- Taf6: located in, IDA PMID:16895980; IDA PMID:16980620; IDA PMID:7664336; IEA
- tey: located in, IDA PMID:20504957; IEA
- GV1: located in, IDA PMID:12859943
- xmas: is active in, IBA | located in, IDA PMID:27016737; IDA PMID:28472469; EXP PMID:29779104; IEA
- Taf9: located in, IDA PMID:16895980; IDA PMID:16980620; IDA PMID:21764853; IDA PMID:7664336; 2 more
- His1:CG33822: is active in, IBA | located in, EXP PMID:17827147; IEA
- Tfb1: located in, NAS PMID:29664212; IEA; ISS PMID:12509240
- Aos1 (Activator of SUMO 1): located in, IDA PMID:15294908; IEA
- tefu: is active in, IBA | located in, IDA PMID:24352200; IEA
- srp: is active in, IDA PMID:34860835; IBA | located in, IEA
- dac (dachshund): is active in, IBA | located in, IDA PMID:10821764; IDA PMID:7821215; IEA
- br: is active in, IBA | located in, IDA PMID:16828735; IDA PMID:24374353; IDA PMID:9647692; IEA
- pira: is active in, IBA | located in, IDA PMID:22699913
- IntS6: is active in, IDA PMID:39032490 | located in, ISS; IEA
- x16: located in, IDA PMID:12134081; EXP PMID:17345156; IDA PMID:17828581; IEA
- CG5953: is active in, IDA PMID:41038461 | located in, IEA
- TfIIB: is active in, IBA | located in, IDA PMID:1644295; IEA
- tHMG2: is active in, IBA | located in, IDA PMID:25464903; IEA
- RNaseZ: located in, NAS PMID:14715923; IDA PMID:26553808; IEA
- MKP-4: is active in, IBA | located in, IDA PMID:18456458; IEA
- Hrb27C: is active in, IBA | located in, HDA PMID:24292889; IEA
- Rpp21: located in, NAS PMID:31287870
- sls: located in, EXP PMID:9548712; IEA
- CkIIbeta: located in, IDA PMID:6298230
- PolD2: located in, IDA PMID:31100062; IEA
- 14-3-3epsilon: located in, IDA PMID:11682604; HDA PMID:24292889
- Cndp2: located in, IDA PMID:30885138
- CG17361: is active in, IDA PMID:41758946 | located in, IEA
- Dsp1: located in, HDA PMID:25294944; NAS PMID:8072548; IDA PMID:9883584; IEA
- Srp54: located in, IC PMID:15492211
- tow: located in, IDA PMID:17409077
- Hr3: is active in, IBA | located in, IDA PMID:9165123; IDA PMID:9413997; IEA
- stwl: is active in, IBA | located in, IDA PMID:19056684; IDA PMID:23341925; IEA
- bsh: is active in, IBA | located in, IDA PMID:8101170; NAS PMID:8101170; IEA
- twi: is active in, IBA | located in, IDA PMID:3416836; IEA
- Cbp20: is active in, IBA | located in, IDA PMID:35260552; IEA
- tgo (tango): is active in, IBA | located in, IDA PMID:12897136; IC PMID:17628356; IDA PMID:17652079; IEA
- wupA: colocalizes with, IDA PMID:19567471
- E2f1: located in, IDA PMID:8114698; IEA
- mio: located in, IDA PMID:14973288; IEA
- D19A: is active in, IDA PMID:41758946; IBA | located in, IEA
- Tnks: is active in, IBA | located in, IDA PMID:27068743
- Hipk: is active in, IBA | located in, IDA PMID:15802274; IEA
- dgrn: is active in, IBA | located in, IDA PMID:21486924
- dap: is active in, IBA | located in, IDA PMID:8980229; IEA
- vis: is active in, IBA | located in, IDA PMID:14645536; IEA
- Rbf: located in, NAS PMID:15545624; IDA PMID:20861300; IDA PMID:22496667; IEA
- Hcf: located in, IDA PMID:12609738; EXP PMID:18327268; IDA PMID:21576393; IDA PMID:21694722; 5 more
- spn-E (spindle E): is active in, IBA | located in, IDA PMID:16530043
- p38a: is active in, IBA | located in, IDA PMID:9417090; IEA
- Cka: located in, IDA PMID:11865058
- Wee1: is active in, IBA | located in, IDA PMID:8573790; IEA
- tj: is active in, IBA | located in, IDA PMID:14578908; IDA PMID:22575490; IDA PMID:23720044; IDA PMID:37882771; 1 more
- cuff: is active in, IBA | located in, IDA PMID:21952049; EXP PMID:24906153; EXP PMID:25085419; EXP PMID:27292797; 1 more
- Ubr3: located in, EXP PMID:26383956; IEA
- dan: located in, IDA PMID:12571108; IEA
- EloB: located in, NAS PMID:24204884; IEA
- SmD1 (Small ribonucleoprotein particle protein SmD1): located in, IDA PMID:18369183; HDA PMID:25294944; ISS; IEA
- Kdm4A: is active in, IBA | located in, IDA PMID:18375980; ISS; IEA
- Pabp2 (Pabp2): is active in, IBA | located in, IDA PMID:10481015; IDA PMID:16198293; IDA PMID:16642034; HDA PMID:26896675; 1 more
- nau: is active in, IBA | located in, IDA PMID:1902570; IEA
- qin: located in, IDA PMID:22157814
- nbs: located in, IDA PMID:33556205; IEA
- bon (bonus): located in, IDA PMID:15545640; IEA
- HnRNP-K: is active in, IBA | located in, IDA PMID:10984439; TAS PMID:15170860; IC PMID:15492211; HDA PMID:25294944
- Hr78 (Hormone-receptor-like in 78): is active in, IBA | located in, IDA PMID:9604930; IEA
- Sbf: located in, IDA PMID:14979030; IDA PMID:17174895
- pnt: is active in, IBA | located in, EXP PMID:22143802; IMP PMID:8033205; IDA PMID:8047146; IEA
- tal-3A: located in, EXP PMID:26383956; IEA
- Polr3D: located in, NAS PMID:33274328; IEA
- WRNexo: is active in, IBA | located in, IDA PMID:18956248; IEA
- Ced-12 (Ced-12): located in, IDA PMID:24046451
- RanBPM: located in, IDA PMID:18762575; IEA
- gish (gilgamesh): is active in, IBA | located in, IDA PMID:19269340
- Ibf1: located in, IDA PMID:24502977
- sbb (scribbler): is active in, IBA | located in, IDA PMID:10804172; IDA PMID:10811916
- Nf-YC: is active in, IBA | located in, NAS PMID:17216611; IEA
- E(Pc): located in, IDA PMID:15528408; IEA
- REPTOR: is active in, IBA | located in, IDA PMID:25920570; IEA
- Rtel1: is active in, IDA PMID:34644293; IBA | located in, IEA; ISS
- Su(z)12: located in, IDA PMID:12408863; IDA PMID:16618800; IEA
- Rexo5: is active in, IBA | located in, IDA PMID:29045842; IEA
- Clk: located in, NAS PMID:12015613; IEA
- LamC: located in, EXP PMID:15996653; EXP PMID:21989239; EXP PMID:7593280; IEA
- Snoo: is active in, IBA | located in, IDA PMID:17434471; IEA
- mars: is active in, IBA | located in, IDA PMID:19174464
- CycT: is active in, IBA | located in, IDA PMID:10766736; IDA PMID:9593731; IEA
- Prp5: is active in, IBA | located in, IC PMID:15492211; IEA
- Ste:CG33244: located in, IDA PMID:19422836
- Rcd-1r (Rcd-1 related): located in, IDA PMID:22543869
- dysf: is active in, IBA | located in, IC PMID:11404084; IDA PMID:12897136; IC PMID:17628356; IDA PMID:17652079; 1 more
- Diap2: is active in, IBA | located in, EXP PMID:24374974; IEA
- tant: located in, IDA PMID:11397012; IEA
- grp: located in, IDA PMID:9197245; IEA
- Pcl: is active in, IDA PMID:17762866; IDA PMID:7956837 | located in, IEA
- Zfrp8: is active in, IBA | located in, IDA PMID:24381196; IDA PMID:26772998
- r2d2 (r2d2): is active in, IBA | located in, IDA PMID:18299191; IDA PMID:26257286; IDA PMID:32504809
- Sf3b5: located in, EXP PMID:18981222; EXP PMID:27185460; IEA
- lncRNA:bxd: located in, IDA PMID:17174895
- mod: located in, IDA PMID:16877538; IEA
- PQBP1: located in, IDA PMID:28073926
- Polr3A: located in, NAS PMID:33274328; IEA
- tplus3b: located in, IDA PMID:30845228; IEA
- CG7879: located in, IC PMID:15492211
- Utx: is active in, IDA PMID:24336022 | located in, IDA PMID:18039863; IDA PMID:28701701; IEA
- Dcr-2: is active in, IBA | located in, IDA PMID:16530043; IDA PMID:26257286; IEA
- snoRNA:185: is active in, IDA PMID:40737091
- Rrp6: is active in, IDA PMID:40991927 | located in, IDA PMID:16407406; NAS PMID:26389589; IEA
- ktub: located in, IDA PMID:12204260; IDA PMID:23228091; IDA PMID:24068974; IEA
- MBD-like: located in, IPI with HDAC1 PMID:10581020; IPI with Mi-2 PMID:10581020; IEA
- hkb: is active in, IBA | located in, IDA PMID:9056782
- RpL41: located in, IDA PMID:23638349
- Prtl99C: located in, IDA PMID:26673329; IEA
- Hand: is active in, IBA | located in, IC PMID:11404084; IDA PMID:16467358; HDA PMID:26896675; IEA
- Rae1: located in, IDA PMID:23788425; IDA PMID:27494403; IEA
- Prosalpha6: is active in, IBA | located in, IDA PMID:17728345; IEA
- DIP1: is active in, IBA | located in, IDA PMID:12829713
- CkIIalpha: is active in, IBA | located in, IDA PMID:6298230
- ProtA: located in, IDA PMID:27876811; IEA
- MEP-1: is active in, IBA | located in, IDA PMID:19165147; IEA
- c(2)M: located in, NAS PMID:27291057
- CG15715: is active in, IDA PMID:41298547 | located in, IEA
- Hr51: is active in, IBA | located in, IDA PMID:22658597; IEA
- Taf10b: located in, IDA PMID:10669741; EXP PMID:11134347; IDA PMID:16980620; IDA PMID:21764853; 1 more
- Hsp110: is active in, IBA | located in, HDA PMID:24292889
- HDAC4: located in, IDA PMID:16137856; IDA PMID:25996931; IEA
- snRNP-U1-70K (small ribonucleoprotein particle U1 subunit 70K): located in, IC PMID:15492211; IEA
- wap: is active in, IDA PMID:37009823; IBA | located in, IEA
- rig: is active in, IBA | located in, IDA PMID:14645129; EXP PMID:24391840; EXP PMID:26098872; IEA
- PpD3: is active in, IBA | located in, IDA PMID:10899584
- MED21: located in, NAS PMID:11090137; IDA PMID:12021283; IDA PMID:12556495; IEA
- Polr2K: located in, NAS PMID:33274328
- Ncoa6: located in, IDA PMID:25027438
- His2A:CG33823: is active in, IBA | located in, IDA PMID:10801889; EXP PMID:17827147; IEA
- Mi-2: is active in, IBA | located in, IDA PMID:18250149; IDA PMID:19165147; HDA PMID:25294944; IDA PMID:28522526; 1 more
- Nxt1: located in, IDA PMID:11780633; IDA PMID:31384064; NAS PMID:33574069; IEA
- Mlp84B: is active in, IBA | located in, IDA PMID:17535853; IEA
- mip120: is active in, IDA PMID:17403774; IBA | located in, NAS PMID:15545624; NAS PMID:28522430; IEA
- Doc2 (Dorsocross2): is active in, IBA | located in, IDA PMID:16221729; IEA
- Dp1: located in, IDA PMID:10393197
- caup (caupolican): is active in, IBA | located in, IEA; ISS PMID:8620542
- wash: located in, IDA PMID:22275148; IDA PMID:25754639
- lncRNA:CR33942: is active in, IDA PMID:35379744
- Met: is active in, IBA | located in, IDA PMID:15720391; IEA
- Brca2: located in, IDA PMID:17822964; IEA
- RfC4: is active in, IBA | located in, IDA PMID:11438670; NAS PMID:24204884; IEA
- Polr2A: located in, IDA PMID:12021283; NAS PMID:33274328; ISS; IEA
- Polr2G: located in, NAS PMID:33274328; IEA
- dpa: is active in, IBA | located in, IDA PMID:16798881; IEA
- gsb: is active in, IBA | located in, IMP PMID:16171793; IEA
- Nfs1 (Nfs1 cysteine desulfurase): is active in, IBA | located in, IDA PMID:29491838; ISS; IEA
- Dlip3: is active in, IBA | located in, IDA PMID:12459265; IDA PMID:18538389; IEA
- Atu: located in, NAS PMID:29078288
- Sp1: is active in, IBA | located in, IEA; ISS PMID:8892232
- HipHop: located in, EXP PMID:20057353; EXP PMID:27835648; IEA
- emb: is active in, IBA | located in, EXP PMID:17032737; IDA PMID:18798690; IEA
- Nipped-A: is active in, IBA | located in, IDA PMID:15528408; IDA PMID:16508010; IDA PMID:16980620; IDA PMID:21764853; 2 more
- Hr39: located in, IDA PMID:8164672; IEA
- JMJD4: is active in, IBA | located in, EXP PMID:28701701; IEA
- bcd: is active in, IBA | located in, IDA PMID:12779448; IC PMID:12808087; IEA
- MED11: located in, NAS PMID:11090137; IDA PMID:12021283; IEA
- ord: located in, IDA PMID:14669021; IEA
- bowl: is active in, IBA | located in, IEA; ISS PMID:8878683
- sv: is active in, IBA | located in, IDA PMID:9284046; IEA
- mre11: located in, IDA PMID:33556205; IEA
- sd: located in, IDA PMID:18313299; IDA PMID:21731746; IDA PMID:31613895; IDA PMID:9869635; 1 more
- so: is active in, IBA | located in, IDA PMID:12781687; IDA PMID:7896096; IEA
- Tssk: located in, IDA PMID:37149634
- Ste:CG33242: located in, IDA PMID:19422836
- swm: is active in, IBA | located in, IDA PMID:18245841; IEA
- Ythdc1 (YTH domain containing 1): located in, IDA PMID:27919077; IDA PMID:27919081; IDA PMID:28675155; IEA
- bru1: is active in, IBA | located in, IC PMID:15492211; IGI with sbr PMID:18388491; IDA PMID:25246617; IDA PMID:25532219
- Prp38: located in, EXP PMID:18765666; EXP PMID:18981222; EXP PMID:24244416; IEA
- vih: is active in, IBA | located in, IDA PMID:15458643
- pdm2 (POU domain protein 2): located in, IC PMID:1496003; IMP PMID:1496003; IEA
- Pop1: located in, NAS PMID:31287870; IEA
- pan: located in, IDA PMID:15043810; NAS PMID:28296634; IEA
- klu: located in, IDA PMID:9192868; IEA
- Gen: located in, IDA PMID:17614965; IEA
- crb: located in, HDA PMID:26896675
- fand: located in, IC PMID:15492211; EXP PMID:24755291; IEA
- Bfc: is active in, IDA PMID:34860835 | located in, IEA
- bbg: located in, IDA PMID:16423565
- Topors: located in, IDA PMID:16209949; IEA
- ash1: located in, HDA PMID:26896675; IC PMID:8555105; IEA
- His1:CG33828: is active in, IBA | located in, EXP PMID:17827147; IEA
- nonA: is active in, IBA | located in, IDA PMID:1740687; HDA PMID:25294944; IDA PMID:8270623; IEA
- CkIalpha: is active in, IBA | located in, IDA PMID:15691767; IDA PMID:16987508; IDA PMID:8832407; IEA
- Bx: is active in, IBA | located in, NAS PMID:9744867
- Max: located in, IC PMID:8929412; IEA
- Smyd4-1: is active in, IBA | located in, IDA PMID:18714374
- B52: is active in, IBA | located in, IDA PMID:12134081; IC PMID:15492211; IEA
- Tdrd3: is active in, IBA | located in, NAS PMID:27582462; IEA
- CG12391: is active in, IBA | located in, HDA PMID:26896675; IEA; ISS
- lgs: located in, IDA PMID:11955446; IDA PMID:15043810; NAS PMID:28296634; IEA
- corto: located in, IDA PMID:9463384; IEA
- Polr1H: located in, NAS PMID:33274328
- Ntan1: is active in, IBA | located in, IDA PMID:30002129
- Scm: is active in, IBA | located in, IDA PMID:16618800; IEA
- pzg (putzig): is active in, IBA | located in, IDA PMID:15292401; IDA PMID:17634285
- Prp6: located in, IC PMID:15492211
- Rpp14a (Ribonuclease P/MRP subunit p14 a): located in, NAS PMID:31287870
- Rrp5: located in, IC PMID:15492211
- Ada1-2: located in, IDA PMID:16980620; IDA PMID:21764853; EXP PMID:24493646; IEA
- Rlb1: located in, IDA PMID:7873789
- insb: located in, IDA PMID:24902027
- Ste:CG33247: located in, IDA PMID:19422836
- emc: is active in, IBA | located in, IDA PMID:19118542; IEA
- psq: is active in, IBA | located in, IDA PMID:12167718; IEA
- tal-AA: located in, EXP PMID:26383956; IEA
- MED1: located in, NAS PMID:11090137; IC PMID:15297616; IEA
- SuUR: located in, IDA PMID:19596903; EXP PMID:30277458; IEA
- foxo: is active in, IBA | located in, IDA PMID:12893776; EXP PMID:15175753; IC PMID:18234213; IDA PMID:21565616; 2 more
- dsx: is active in, IBA | located in, IC PMID:8422987; IEA
- Saf6: located in, EXP PMID:20008933; IDA PMID:21764853; EXP PMID:24493646; IEA
- Set1: located in, IDA PMID:21694722; EXP PMID:21875999; IEA
- shn: is active in, IDA PMID:11071761; IDA PMID:39494616 | located in, IEA
- Ski6: located in, NAS PMID:26389589
- Pph13: is active in, IBA | located in, IDA PMID:12900454; IEA
- Roc1a: is active in, IBA | located in, IDA PMID:12062088; IEA
- zld: is active in, IDA PMID:22028675; IDA PMID:30518940; IBA | located in, EXP PMID:16525017; EXP PMID:30982648; IEA
- tup: is active in, IBA | located in, IDA PMID:17371844; IDA PMID:9115734; IEA
- hay: located in, IDA PMID:17339330; IDA PMID:19008953; NAS PMID:29664212; IDA PMID:8650170; 1 more
- Caf1-55: is active in, IBA | located in, IDA PMID:11124122; IDA PMID:12408863; NAS PMID:15545624; IDA PMID:17403774; 4 more
- M1BP: is active in, IDA PMID:41758946; IBA | located in, IEA
- lbe: is active in, IBA | located in, IDA PMID:12482712; IDA PMID:9006070; IEA
- CG32121: is active in, IBA | located in, HDA PMID:26896675; IEA
- mam: is active in, IBA | located in, NAS PMID:21737682; IDA PMID:8725234; IEA
- sens: is active in, IBA | located in, IDA PMID:18341990; IDA PMID:18694568; IEA
- Iswi: is active in, IBA | located in, NAS PMID:10385622; IDA PMID:11447119; IDA PMID:8521502; IEA
- His1:CG33816: is active in, IBA | located in, EXP PMID:17827147; IEA
- flfl: located in, IDA PMID:19204120; IEA
- CG1677: is active in, IDA PMID:40991927
- His1:CG33840: is active in, IBA | located in, EXP PMID:17827147; IEA
- abo: is active in, IBA | located in, IDA PMID:11593026
- Chd3: is active in, IBA | located in, IDA PMID:18250149; IEA
- CG14618: is active in, IBA | located in, EXP PMID:38155219; IEA
- sbr: is active in, IBA | located in, IDA PMID:11780633; IEA
- lola: is active in, IBA | located in, IDA PMID:12538650; IDA PMID:8050351; IEA
- su(Hw) (suppressor of Hairy wing): is active in, IDA PMID:41758946; IBA | located in, IDA PMID:17643381; IDA PMID:30718365; IDA PMID:7916729; IEA
- twe: is active in, IBA | located in, IDA PMID:23290551; IEA
- lmd: is active in, IBA | located in, IDA PMID:11714674; IEA
- Uch-L5: located in, HDA PMID:24292889
- Fkbp39: is active in, IDA PMID:29337690 | located in, IEA
- Nup62: located in, EXP PMID:20144760; EXP PMID:26341556; IEA
- peb: is active in, IBA | located in, IDA PMID:10491260; IDA PMID:10694415; IDA PMID:11509232; IDA PMID:9187140
- lolal: located in, IDA PMID:12556479; IDA PMID:27401231; IEA
- mei-41: is active in, IBA | located in, NAS PMID:10559981; ISS; IEA
- Dr: is active in, IBA | located in, IDA PMID:21343364; IEA
- Nab2: is active in, IBA | located in, IDA PMID:21734151; IDA PMID:28793261; IEA
- msk: located in, IDA PMID:11262240; IEA
- Dll: is active in, IBA | located in, IDA PMID:1358457; IEA
- Sry-delta: is active in, IBA | located in, IDA PMID:2081456; IDA PMID:2511050; IEA
- lark: located in, IDA PMID:11560900; IDA PMID:9491990; IEA
- Psc: located in, IDA PMID:14630938; IDA PMID:7687213; IEA
- Rpt6: located in, IDA PMID:9469929; IEA
- yki: located in, IDA PMID:18256197; IDA PMID:18313299; EXP PMID:19900439; IDA PMID:25027438; 4 more
- yem: is active in, IBA | located in, IDA PMID:1606021
- Pc: located in, IDA PMID:14630938; IDA PMID:16530043; EXP PMID:27326929; IEA
- MED6: located in, NAS PMID:11090137; IDA PMID:11438678; IDA PMID:12021283; IEA
- pip: located in, IDA PMID:11076773
- hh: located in, EXP PMID:1280560; IEA
- Kank: located in, IDA PMID:25203404
- chm: is active in, IBA | located in, IDA PMID:16391236; IEA
- blanks (blanks): is active in, IBA | located in, IDA PMID:21300896; IDA PMID:21912621; IDA PMID:27514026
- tea: located in, EXP PMID:27835648; IEA
- jing: located in, IDA PMID:11152631; IEA; ISS PMID:11152631
- Su(var)2-10: located in, IDA PMID:11390354; IEA
- Vsx1: is active in, IBA | located in, IDA PMID:18723351; IEA
- Eaf6: located in, EXP PMID:27198229; IEA
- usp (ultraspiracle): is active in, IBA | located in, IDA PMID:1280827; EXP PMID:15996653; IDA PMID:2120114; IDA PMID:21981918; 2 more
- ari-1: is active in, IBA | located in, IDA PMID:21900267; IEA
- Panx: is active in, IDA PMID:33538693 | located in, IDA PMID:23665231; IDA PMID:26494711; EXP PMID:31219034; IDA PMID:31368590; 3 more
- Mrtf: is active in, IBA | located in, IDA PMID:15239956; IEA
- Eip93F: is active in, IBA | located in, IDA PMID:10983989; NAS PMID:11494315; IDA PMID:24374353; IEA
- snRNP-U1-C: located in, IC PMID:15492211; IDA PMID:1834995; IEA
- Odj (Oddjob): is active in, IDA PMID:41758946; IBA | located in, IEA
- Arp5: located in, IDA PMID:16618800; IEA
- HGTX: is active in, IBA | located in, IDA PMID:19232326; IEA
- Mms19: located in, IDA PMID:29361561; IEA
- Bre1: is active in, IBA | located in, IDA PMID:15691768; IEA
- rnh1: is active in, IBA | located in, IDA PMID:30635398
- EcR: is active in, IBA | located in, IDA PMID:10757764; EXP PMID:15996653; IDA PMID:1913820; IDA PMID:21981918; 5 more
- Dpy-30L1: located in, IDA PMID:21694722; IEA
- cup: is active in, IBA | located in, EXP PMID:15465908; IDA PMID:24335285; IEA
- Hey: is active in, IBA | located in, IDA PMID:20040486; ISS; IEA
- bin3: located in, IDA PMID:27514026
- SC35: located in, IDA PMID:12134081; IC PMID:15492211
- pont: located in, IDA PMID:11080158; IDA PMID:15528408; IDA PMID:16618800; NAS PMID:32432549; 1 more
- Taf2: located in, IDA PMID:7664336; IEA
- Lsm11: located in, IC PMID:15492211; IDA PMID:18042462
- lok (loki): is active in, IBA | located in, IDA PMID:9507063; IEA
- omd: is active in, IDA PMID:39032490 | located in, IDA PMID:31018143; IDA PMID:36641752; ISS; IEA
- fz2: located in, IDA PMID:24046358
- Amun: located in, IDA PMID:19448274
- Rpn10: is active in, IBA | located in, HDA PMID:24292889
- Psf3 (Partner of Sld Five 3): located in, IDA PMID:16798881; IEA
- esg: is active in, IBA | located in, IDA PMID:7958894; IC PMID:8620833; IEA
- Nf-YA: located in, NAS PMID:17216611; IEA
- Es2: located in, ISS; IEA; ISS PMID:9499415
- Mcm3: is active in, IBA | located in, IDA PMID:16798881; ISS; IEA
- Prp3: located in, IDA PMID:12442900; IEA
- lin-52: is active in, IDA PMID:17403774 | located in, NAS PMID:15545624; IDA PMID:22178095; NAS PMID:28522430
- Jra: located in, IDA PMID:11509232; IDA PMID:22575490; EXP PMID:9224723; IEA
- Nsun2: is active in, IBA | located in, IDA PMID:21300896
- Pcif1: is active in, IBA | located in, IDA PMID:32814042
- tHMG1: is active in, IBA | located in, IDA PMID:25464903; IEA
- Tbcb: is active in, IBA | located in, IDA PMID:22855530
- Lpin: is active in, IBA | located in, IDA PMID:21300783; IDA PMID:26490996
- IntS8: is active in, IDA PMID:39032490 | located in, EXP PMID:32966759; IDA PMID:36641752; IEA
- lilli: located in, IDA PMID:11171403; IEA
- Cdc45: located in, IDA PMID:11024168; IDA PMID:16798881; IEA
- nopo: is active in, IDA PMID:19141674; IBA
- Asap: colocalizes with, IDA PMID:27535433 | located in, IEA
- ben: is active in, IBA | located in, IDA PMID:19141674
- odd: is active in, IBA | located in, IEA; ISS PMID:2120051
- Orc3: located in, NAS PMID:25762138; IDA PMID:27016737; IEA
- hry: is active in, IBA | located in, IC PMID:8649374; IEA
- ATbp: is active in, IBA | located in, EXP PMID:11841500; IEA
- Taf11: located in, IDA PMID:26257286; IDA PMID:8276241; IEA
- His1:CG33825: is active in, IBA | located in, EXP PMID:17827147; IEA
- pea: located in, IC PMID:15492211; EXP PMID:18981222; IEA
- maca: located in, IDA PMID:34181646
- Bap55: located in, NAS PMID:32432549
- Dif: is active in, IBA | located in, IDA PMID:11943764; IDA PMID:12556495; IDA PMID:14585960; IDA PMID:17032737; 3 more
- danr: located in, IDA PMID:12571108; IEA
- Smox: located in, EXP PMID:10320478; IDA PMID:28315837; IEA
- pygo: located in, NAS PMID:11955446; IDA PMID:11988739; IDA PMID:15043810; IDA PMID:16005293; 2 more
- CG9312: located in, HDA PMID:26896675
- AGO2: is active in, IBA | located in, IDA PMID:26257286; IDA PMID:28087276; IEA
- Su(var)3-7: located in, IDA PMID:9311988; IEA
- cbt: is active in, IBA | located in, IDA PMID:22359651; IEA
- MED25: located in, NAS PMID:11090137; IEA
- cpo: located in, IDA PMID:1427076; IEA
- ZC3H3 (ZC3H3): is active in, IBA | located in, IDA PMID:19364924; IEA
- CG2247: located in, IDA PMID:21576393
- Son: located in, EXP PMID:31730657; IEA
- halo: located in, IDA PMID:26906417
- PrBP: located in, IDA PMID:18503409; IEA
- byn: is active in, IBA | located in, IDA PMID:7958884; IEA
- Orc4: located in, NAS PMID:25762138; IDA PMID:27016737; IEA
- sra: is active in, IBA | located in, IDA PMID:16222229
- PolQ: is active in, ISS | located in, EXP PMID:15961355; IEA
- E2f2: is active in, IDA PMID:17403774 | located in, NAS PMID:15545624; HDA PMID:26896675; IEA
- CG30356: located in, IDA PMID:25464903; IEA
- La: is active in, IBA | located in, IDA PMID:8035818; IEA
- Trf: located in, IDA PMID:9335336; IEA
- CG9890 (uncharacterized protein): located in, IDA PMID:30713769; EXP PMID:33456983; ISS; IEA
- GMF: located in, IDA PMID:25308079; IEA
- SNF4Agamma: is active in, IBA | located in, IDA PMID:18285699
- CG31917: located in, IDA PMID:22865882; IEA
- per: is active in, IBA | located in, NAS PMID:12015613; TAS PMID:12486701; TAS PMID:12626480; IDA PMID:12944510; 11 more
- PpY-55A: is active in, IBA | located in, IDA PMID:16530491; IDA PMID:8586649; IEA
- vri: is active in, IBA | located in, IDA PMID:20507356; HDA PMID:26896675; IEA
- msl-3: located in, EXP PMID:7768187; IEA
- vir: located in, IDA PMID:11156988; IDA PMID:12444081; IDA PMID:27919077; IDA PMID:33846330; 1 more
- Sirt7 (Sirtuin 7): is active in, IBA | located in, ISS PMID:10873683
- Rpp25: located in, NAS PMID:31287870; IEA
- Nnf1a: located in, NAS PMID:26911623
- Polr2B: located in, NAS PMID:33274328; IEA
- Claspin: located in, IDA PMID:22796626; IEA
- caly: located in, IDA PMID:20436459; IEA
- Polr2I: located in, IDA PMID:12021283; NAS PMID:33274328
- Coop: is active in, IBA | located in, IDA PMID:20439429; IEA
- Kdm5: is active in, IBA | located in, IDA PMID:17311883; IDA PMID:20566628; IEA
- Rga: located in, NAS PMID:9475742
- Rpp14b: located in, NAS PMID:31287870
- nsl1: located in, IDA PMID:20095054; IDA PMID:20551180; IDA PMID:20620954; NAS PMID:26911623
- e(r): located in, IDA PMID:21904119
- pbl: is active in, IBA | located in, IDA PMID:19176590; IDA PMID:23000359; IEA
- Polr1F: located in, NAS PMID:33274328; IEA
- Mtr3: located in, NAS PMID:26389589; IEA
- hang: is active in, IBA | located in, IDA PMID:16094367; IDA PMID:28076795; IEA
- Setd3: is active in, IBA | located in, IDA PMID:30067821; EXP PMID:30526847; IEA
- MED19: located in, NAS PMID:11090137; IEA
- MED31: located in, NAS PMID:11090137; IDA PMID:12021283; IDA PMID:12556495; IEA
- ey (eyeless): is active in, IBA | located in, TAS PMID:10821764; IEA
- hyd: is active in, IBA | located in, IDA PMID:7958417; IEA
- Adf1 (Adh transcription factor 1): is active in, IBA | located in, IDA PMID:10939338; IDA PMID:1731341; IDA PMID:3159479; IEA
- IntS9 (Integrator 9): is active in, IDA PMID:39032490 | located in, EXP PMID:23288851; IDA PMID:36641752; ISS; IEA
- Ref1: is active in, IBA | located in, IDA PMID:27514026; IEA
- stc (shuttle craft): is active in, IBA | located in, IDA PMID:8524296; IEA
- tai: is active in, IBA | located in, IDA PMID:11163181; IEA
- cnc: is active in, IBA | located in, IDA PMID:10952900; IDA PMID:11518508; IDA PMID:23408904; IEA
- ush: is active in, IBA | located in, IDA PMID:9367989; IEA
- EndoGI (Endonuclease G inhibitor): located in, IDA PMID:19129189; IDA PMID:21055464
- Polr3G: located in, NAS PMID:33274328; IEA

Identifier: GO:0005634
Synonyms: cell nucleus
Parent terms: is a intracellular membrane-bounded organelle
Child terms with annotated genes: nuclear envelope (170); nuclear microtubule (1); nuclear lumen (1064); nuclear inclusion body (1); germ cell nucleus (23); pronucleus (2); nuclear protein-containing complex (957)
